Gene set: CTDP1
Species: Homo sapiens
Database: Harmonizome dataset Pathway Commons Protein-Protein Interactions
Description: CTD (carboxy-terminal domain, RNA polymerase II, polypeptide A) phosphatase, subunit 1. This gene encodes a protein which interacts with the carboxy-terminus of the RAP74 subunit of transcription initiation factor TFIIF, and functions as a phosphatase that processively dephosphorylates the C-terminus of POLR2A (a subunit of RNA polymerase II), making it available for initiation of gene expression. Mutations in this gene are associated with congenital cataracts, facial dysmorphism and neuropathy syndrome (CCFDN). Alternatively spliced transcript variants encoding different isoforms have been described for this gene. [provided by RefSeq, Feb 2011] (NCBI Entrez Gene Database, 9150)
Link: http://www.ncbi.nlm.nih.gov/gene/9150
Set type: interacting protein
Association: protein-protein associations from low-throughput or high-throughput protein-protein interaction data
Measurement: association by data aggregation

Genes (68):
- CCNH (cyclin H)
- CDK7 (cyclin dependent kinase 7)
- CDK8 (cyclin dependent kinase 8)
- CDK9 (cyclin dependent kinase 9)
- CHD8 (chromodomain helicase DNA binding protein 8)
- CSNK2A1 (casein kinase 2 alpha 1)
- CSNK2A2 (casein kinase 2 alpha 2)
- CSNK2B (casein kinase 2 beta)
- E2F1 (E2F transcription factor 1)
- ELP2 (elongator acetyltransferase complex subunit 2)
- ELP3 (elongator acetyltransferase complex subunit 3)
- ERCC2 (ERCC excision repair 2, TFIIH core complex helicase subunit)
- ERCC3 (ERCC excision repair 3, TFIIH core complex helicase subunit)
- ERH (ERH mRNA splicing and mitosis factor)
- GRK5 (G protein-coupled receptor kinase 5)
- GTF2B (general transcription factor IIB)
- GTF2E1 (general transcription factor IIE subunit 1)
- GTF2F1 (general transcription factor IIF subunit 1)
- GTF2F2 (general transcription factor IIF subunit 2)
- GTF2H1 (general transcription factor IIH subunit 1)
- GTF2H2 (general transcription factor IIH subunit 2)
- GTF2H3 (general transcription factor IIH subunit 3)
- GTF2H4 (general transcription factor IIH subunit 4)
- H2AC20 (H2A clustered histone 20)
- H4C6 (H4 clustered histone 6)
- INTS1 (integrator complex subunit 1)
- INTS3 (integrator complex subunit 3)
- INTS6 (integrator complex subunit 6)
- INTS7 (integrator complex subunit 7)
- INTS8 (integrator complex subunit 8)
- JMY (junction mediating and regulatory protein, p53 cofactor)
- MED1 (mediator complex subunit 1)
- MED14 (mediator complex subunit 14)
- MED15 (mediator complex subunit 15)
- MED16 (mediator complex subunit 16)
- MED17 (mediator complex subunit 17)
- MED23 (mediator complex subunit 23)
- MED24 (mediator complex subunit 24)
- MED25 (mediator complex subunit 25)
- MED26 (mediator complex subunit 26)
- MED4 (mediator complex subunit 4)
- MED6 (mediator complex subunit 6)
- MED7 (mediator complex subunit 7)
- MED8 (mediator complex subunit 8)
- MNAT1 (MNAT1 component of CDK activating kinase)
- NDRG2 (NDRG family member 2)
- NELFE (negative elongation factor complex member E)
- POLR2A (RNA polymerase II subunit A)
- POLR2B (RNA polymerase II subunit B)
- POLR2C (RNA polymerase II subunit C)
- POLR2D (RNA polymerase II subunit D)
- POLR2E (RNA polymerase II, I and III subunit E)
- POLR2H (RNA polymerase II, I and III subunit H)
- POLR2J (RNA polymerase II subunit J)
- PPP1CA (protein phosphatase 1 catalytic subunit alpha)
- PPP2CA (protein phosphatase 2 catalytic subunit alpha)
- PRKDC (protein kinase, DNA-activated, catalytic subunit)
- PRMT1 (protein arginine methyltransferase 1)
- PRMT5 (protein arginine methyltransferase 5)
- SNRNP70 (small nuclear ribonucleoprotein U1 subunit 70)
- SNRPB (small nuclear ribonucleoprotein polypeptides B and B1)
- STK38 (serine/threonine kinase 38)
- SUMO2 (small ubiquitin like modifier 2)
- TAF1 (TATA-box binding protein associated factor 1)
- TCEA1 (transcription elongation factor A1)
- UBC (ubiquitin C)
- UPP1 (uridine phosphorylase 1)
- WDR77 (WD repeat domain 77)
